# Lysophospholipid acyltransferases

Organism: Homo sapiens
Source: HGNC gene groups

Phospholipids can be produced by several metabolic routes, and a key reaction that utilizes lysophospholipids and acyl-CoAs as substrates to produce phospholipids is catalyzed by a class of enzymes called lysophospholipid acyltransferases (LPLATs). Based on their primary structures, these LPLATs are divided into two families, the 1-acylglycerol-3-phosphate O-acyltransferase (AGPAT) and the membrane bound O-acyltransferase (MBOAT) families. These two families also contain non-LPLAT members. References: PMID:34890643.

Members (14):
AGPAT5, LPCAT1, AGPAT2, LPCAT3, AGPAT4, AGPAT3, LCLAT1, AGPAT1, MBOAT2, LPGAT1, MBOAT1, LPCAT2, MBOAT7, LPCAT4

Identifier: HGNC group 2147
